# Diamond-Blackfan anemia 12

Organism: Danio rerio
Source: Alliance of Genome Resources disease annotations
Evidence codes: IEA electronic annotation

A Diamond-Blackfan anemia that has material basis in heterozygous mutation in the RPL15 gene on chromosome 3p24.2.

Associated genes (1):
- rpl15 (ribosomal protein L15): implicated via orthology, IEA based on RPL15 (Hsa)

Identifier: DOID:0111882
Synonyms: DBA12; RPL15-RELATED CONDITION; RPL15-related Diamond-Blackfan anemia
Parent terms: is a autosomal dominant disease; is a Diamond-Blackfan anemia
